# calcium ion transmembrane transport

Organism: Aspergillus nidulans FGSC A4
Source: Gene Ontology annotations
Aspect: biological process
Evidence codes: IBA biological aspect of ancestor; IEA electronic annotation

A process in which a calcium ion is transported from one side of a membrane to the other by means of some agent such as a transporter or pore.

Genes annotated directly (3):
- ANIA_05821 (hydrogen/calcium exchanger domain-containing protein): involved in, IBA; IEA
- ANIA_00471 (protein vcxA): involved in, IBA; IEA
- ANIA_07571 (Mechanosensitive ion channel family): involved in, IBA; IEA

Genes annotated directly: involved in, IBA (7):
- ANIA_07173 (putative membrane bound cation transporter)
- ANIA_05743 (calcium-transporting ATPase)
- pmr1 (Ca(2+)/Mn(2+)-transporting P-type ATPase PMR1)
- ANIA_07510 (hydrogen/calcium exchanger domain-containing protein)
- ANIA_06986 (calcium/hydrogen antiporter)
- ANIA_04814 (TMEM165/GDT1 family protein)
- ANIA_06053 (serine/threonine protein kinase)

Genes annotated directly: involved in, IEA (7):
pmcB, ANIA_05088, ANIA_01133, pmcA, pmcC, ANIA_05167, ANIA_02827

Further genes annotated to more specific terms (8):
- ANIA_02947 (putative phosphoinositide-specific phospholipase C)
- ANIA_04508 (protein bxiA)
- ANIA_05367 (uncharacterized protein)
- ANIA_08842 (protein mid1)
- ANIA_09146 (uncharacterized protein)
- ANIA_10250 (uncharacterized protein)
- cch1 (calcium channel protein CCH1)
- yvc1 (protein yvc1)

Identifier: GO:0070588
Synonyms: calcium ion membrane transport; transmembrane calcium transport
Parent terms: is a calcium ion transport; is a monoatomic cation transmembrane transport
Child terms with annotated genes: mitochondrial calcium ion transmembrane transport (2); calcium ion transmembrane import into cytosol (7)
